microRNA set: NONHSAG033523
Species: Homo sapiens
Database: miEAA, NPInter precursor

microRNAs (2):
- hsa-mir-30c-1
- hsa-mir-6807
